GO term: eRF1 methyltransferase complex
Species: Macaca mulatta
Database: Gene Ontology annotations
Description: A protein complex required for the methylation of a glutamine (Gln) residue in the protein release factor eRF1. In S. cerevisiae, this complex consists of at least Trm112p and Mtq2p.
Identifier: GO:0035657
Synonyms: eRF1 MTase complex
Parent terms: is a methyltransferase complex
Aspect: cellular component
Evidence codes: IBA biological aspect of ancestor

Genes annotated directly (1):
- HEMK2 (HemK methyltransferase 2, ETF1 glutamine and histone H4 lysine): part of, IBA
